chondroitin sulfate proteoglycan biosynthetic process
Mus musculus, Gene Ontology annotations

The chemical reactions and pathways resulting in the formation of chondroitin sulfate proteoglycans, which consist of a core protein linked to a chondroitin sulfate glycosaminoglycan. The chondroitin sulfate chain is composed of the repeating disaccharide unit beta-(1,4)-D-glucuronic acid-beta-(1,3)-N-acetyl-D-galactosamine, the latter of which can be O-sulfated. Chondroitin sulfate chains are covalently linked to serine/threonine residues (O-linked) of the core protein via a tetrasaccharide linker sequence (xylose-galactose-galactose-glucuronate).

Identifier: GO:0050650
Synonyms: chondroitin sulfate proteoglycan anabolism; chondroitin sulfate proteoglycan biosynthesis; chondroitin sulfate proteoglycan formation; chondroitin sulfate proteoglycan synthesis; chondroitin sulphate proteoglycan biosynthesis; chondroitin sulphate proteoglycan biosynthetic process
Parent terms: is a proteoglycan biosynthetic process; is a chondroitin sulfate proteoglycan metabolic process; is a protein O-linked glycosylation via xylose
Aspect: biological process
Evidence codes: IBA biological aspect of ancestor; IDA direct assay; IEA electronic annotation; IGI genetic interaction; IMP mutant phenotype; ISO sequence orthology; ISS sequence or structural similarity

Genes annotated directly (24):
- B3galt6 (UDP-Gal:betaGal beta 1,3-galactosyltransferase, polypeptide 6): involved in, IEA; ISO
- B3gat1 (beta-1,3-glucuronyltransferase 1): involved in, IBA
- B3gat2 (beta-1,3-glucuronyltransferase 2): involved in, IBA
- B3gat3 (beta-1,3-glucuronyltransferase 3): acts upstream of or within, ISO | involved in, ISS; IBA; ISO
- Chpf (chondroitin polymerizing factor): acts upstream of or within, IMP PMID:22952769; IGI with Chsy1 PMID:22952873 | involved in, IGI with Chsy3 PMID:17253960; IGI with Chsy1 PMID:22952769; IBA; IEA; 1 more
- Chpf2 (chondroitin polymerizing factor 2): involved in, ISS; IBA; IEA; ISO; 1 more
- Chst11 (carbohydrate sulfotransferase 11): acts upstream of or within, IDA PMID:10722746; IGI with Csgalnact2 PMID:21138417 | involved in, IEA; ISO
- Chst12 (carbohydrate sulfotransferase 12): involved in, ISS; IEA; ISO
- Chst13 (carbohydrate sulfotransferase 13): involved in, IEA; ISO
- Chst3 (carbohydrate sulfotransferase 3): acts upstream of or within, IMP (occurs in brain) PMID:11696535; IMP (occurs in spleen) PMID:11696535; IDA PMID:9597547 | involved in, IDA PMID:9597547; IBA; ISO; IEA
- Chst7 (carbohydrate sulfotransferase 7): involved in, IBA; IEA; ISO; ISO PMID:10781596
- Chsy1 (chondroitin sulfate synthase 1): acts upstream of or within, IGI with Chpf PMID:22952769; ISO | involved in, IGI with Chpf PMID:22952769; IBA; IEA; ISO
- Chsy3 (chondroitin sulfate synthase 3): involved in, IGI with Chpf PMID:17253960; ISS; IBA; IEA; 1 more
- Csgalnact1 (chondroitin sulfate N-acetylgalactosaminyltransferase 1): involved in, IMP PMID:17145758; IMP PMID:25568321; IGI with Csgalnact2 PMID:29287114; ISS; 3 more
- Csgalnact2 (chondroitin sulfate N-acetylgalactosaminyltransferase 2): acts upstream of or within, IGI with Chst11 PMID:21138417 | involved in, IMP PMID:25568321; IBA; IEA; ISO
- Cytl1 (cytokine-like 1): acts upstream of or within, IDA (occurs in mesenchymal stem cell; occurs in forelimb) PMID:17644814
- Galnt3 (polypeptide N-acetylgalactosaminyltransferase 3): acts upstream of or within, IMP PMID:25107907
- Igf1 (insulin-like growth factor 1): acts upstream of or within, IDA (occurs in mesenchymal stem cell; occurs in forelimb) PMID:17644814
- Pxylp1 (2-phosphoxylose phosphatase 1): involved in, ISS; IBA; IEA; ISO
- Slc35b2 (solute carrier family 35, member B2): involved in, ISS; IEA; ISO
- Slc35d1 (solute carrier family 35 (UDP-glucuronic acid/UDP-N-acetylgalactosamine dual transporter), member D1): acts upstream of or within, IMP PMID:17952091
- Ugdh (UDP-glucose dehydrogenase): involved in, IMP PMID:14505572
- Xylt1 (xylosyltransferase 1): involved in, IMP PMID:24161523; ISS; IBA; ISO
- Xylt2 (xylosyltransferase II): involved in, ISS; IBA; IEA; ISO
